GO term: protein-glycine ligase activity
Species: Rattus norvegicus
Database: Gene Ontology annotations
Description: Catalysis of the reaction: ATP + glycine + L-glutamyl-[protein] = ADP + glycyl-L-glutamyl-[protein] + H+ + phosphate.
Identifier: GO:0070735
Synonyms: protein glycylase activity
Parent terms: is a acid-amino acid ligase activity; is a catalytic activity, acting on a protein
Child terms with annotated genes: protein-glycine ligase activity, initiating (2); protein-glycine ligase activity, elongating (1)
Aspect: molecular function
Evidence codes: IEA electronic annotation; ISO sequence orthology; ISS sequence or structural similarity

Genes annotated directly (3):
- Ttll3 (tubulin tyrosine ligase like 3): enables, IEA; ISO
- Ttll10 (tubulin tyrosine ligase like 10): enables, ISS; ISO
- Ttll8 (tubulin tyrosine ligase like 8): enables, IEA; ISO

Shown not to apply (1):
- Ttll10 : enables, ISO
